GO term: hormone metabolic process
Species: Drosophila melanogaster
Database: Gene Ontology annotations
Description: The chemical reactions and pathways involving any hormone, naturally occurring substances secreted by specialized cells that affects the metabolism or behavior of other cells possessing functional receptors for the hormone.
Identifier: GO:0042445
Synonyms: hormone metabolism
Parent terms: is a metabolic process; is a regulation of hormone levels
Child terms with annotated genes: juvenile hormone metabolic process (6); androgen metabolic process (1); estrogen metabolic process (1); peptide hormone processing (15); melatonin metabolic process (2); hormone biosynthetic process (29); hormone catabolic process (5); retinol metabolic process (15); retinoic acid metabolic process (1); pheromone metabolic process (9); ecdysteroid metabolic process (33)
Aspect: biological process
Evidence codes: ISS sequence or structural similarity

Genes annotated directly (1):
- CG15537 (uncharacterized protein): involved in, ISS

Further genes annotated to more specific terms (81):
CG9519, CG12539, Cyp18a1, Nep3, qless, Fpps, Desat1, CG30491, mdy, CG32473, ru, CG12398, eloF, S, Pdh, Jheh3, Epp, Jheh1, CG9503, CG8773, naz, AANATL2, CG2065, rasp, rho,
rho-4, disp, CG30495, firl, Marf, jhamt, Eo, ecd, ninaB, GstE14, Npc2a, CG45065, por, phtm, CG2070, speck, CG9512, Est-6, woc, sro, usp, dib, Jhe, CG13833, Ance,
CG7675, Rdh1, Npc1a, Akr1B, Fad2, scu, stet, CG3842, spo, Cyp6t3, bond, mld, nvd, sad, Npc2b, qm, CG8774, Fur1, CG9521, spok, shd, Jheh2, Ldsdh1, CG9514, CG9518,
CG15739, CG9522, CG31075, amon, fiz, Elo68alpha
